# very long-chain fatty acid beta-oxidation

Organism: Sus scrofa
Source: Gene Ontology annotations
Aspect: biological process
Evidence codes: IEA electronic annotation

A fatty acid beta-oxidation pathway acting on a very long-chain fatty acid. A very long-chain fatty acid has an aliphatic tail containing more than 22 carbons. The partway stars with the conversion of an acyl-CoA to a trans-2-enoyl-CoA, catalyzed by acyl-CoA oxidase; the electrons removed by oxidation pass directly to oxygen and produce hydrogen peroxide, which is cleaved by peroxisomal catalases. Fatty acid beta-oxidation begins with the addition of coenzyme A to a fatty acid, and ends when only two or three carbons remain (as acetyl-CoA or propionyl-CoA respectively).

Genes annotated directly (1):
- ACOX1 (acyl-CoA oxidase 1): involved in, IEA

Identifier: GO:0140493
Parent terms: is a very long-chain fatty acid catabolic process
